MRPL21 (Homo sapiens): relations recorded in curated interaction databases

MRPL21 interacts with ACAD9 (BioGRID) [PMID 32877691]; ACSF2 (BioGRID) [PMID 33961781]; ATAD3A (IntAct) [PMID 22453275]; ATAD3B (IntAct) [PMID 22453275]; AUH (BioGRID) [PMID 28514442, 32877691, 33961781]; AURKAIP1 (IntAct/BioGRID) [PMID 29568061, 32737313]; BTRC (BioGRID) [PMID 25900982]; C1QBP (BioGRID) [PMID 22904065, 32877691]; C8orf82 (BioGRID) [PMID 32877691]; CALCOCO2 (BioGRID) [PMID 33545068]; CASQ2 (BioGRID) [PMID 26186194, 33961781]; CCNF (BioGRID) [PMID 36114006]; CHCHD1 (IntAct/BioGRID) [PMID 32737313, 32877691]; CLPP (BioGRID) [PMID 31056398, 32628020]; COX15 (BioGRID) [PMID 32877691]; COX4I1 (BioGRID) [PMID 34079125]; CPS1 (BioGRID) [PMID 33961781]; CS (BioGRID) [PMID 32877691, 34079125]; CUL3 (IntAct/BioGRID) [PMID 21145461]; CYLD (BioGRID) [PMID 27591049]; DAP3 (IntAct) [PMID 32737313]; DARS2 (BioGRID) [PMID 33961781]; DDX28 (BioGRID) [PMID 32877691]; DHX30 (BioGRID) [PMID 32877691]; DNAJA3 (BioGRID) [PMID 33957083].
MRPL21 interacts with DNAJC15 (BioGRID) [PMID 33957083]; DNAJC19 (BioGRID) [PMID 33957083]; DUSP11 (BioGRID) [PMID 27432908]; ELAC2 (IntAct/BioGRID) [PMID 28514442, 33961781]; ERCC6 (BioGRID) [PMID 31722399]; EXD2 (BioGRID) [PMID 32877691]; FAF2 (BioGRID) [PMID 22939629]; FASTKD2 (BioGRID) [PMID 32877691]; FASTKD3 (BioGRID) [PMID 32877691]; FASTKD5 (BioGRID) [PMID 32877691]; FBXO33 (BioGRID) [PMID 24981860]; FBXO7 (BioGRID) [PMID 27503909]; FDXR (IntAct/BioGRID) [PMID 28514442, 33961781]; FOXL2 (IntAct/BioGRID) [PMID 25609649]; GADD45GIP1 (IntAct/BioGRID) [PMID 25278503, 28892042, 32737313, 33961781]; GAR1 (BioGRID) [PMID 24981860]; GATD3 (BioGRID) [PMID 32877691]; GFM1 (IntAct/BioGRID) [PMID 32737313, 32877691, 33961781]; GFM2 (BioGRID) [PMID 32877691]; GRSF1 (BioGRID) [PMID 23473034, 29395067, 32877691]; GTPBP3 (BioGRID) [PMID 33961781]; GTPBP6 (BioGRID) [PMID 33961781]; GTPBP8 (IntAct/BioGRID) [PMID 28514442, 33961781]; H1-7 (BioGRID) [PMID 33961781]; HARS2 (IntAct/BioGRID) [PMID 28514442, 33961781].
MRPL21 interacts with HINT2 (BioGRID) [PMID 32877691]; HNRNPA1 (BioGRID) [PMID 26186194]; HNRNPU (BioGRID) [PMID 33961781]; HSCB (BioGRID) [PMID 33957083]; HSPD1 (IntAct/BioGRID) [PMID 29568061]; IARS2 (IntAct/BioGRID) [PMID 28514442, 33961781]; ILF2 (BioGRID) [PMID 22939629]; IMMP2L (IntAct/BioGRID) [PMID 31617661]; KLF15 (IntAct/BioGRID) [PMID 35140242]; LARP7 (BioGRID) [PMID 26725010]; LARS2 (IntAct/BioGRID) [PMID 28514442, 33961781]; LIN28A (BioGRID) [PMID 33961781]; LIPA (BioGRID) [PMID 33961781]; LONP1 (BioGRID) [PMID 32877691]; LRPPRC (BioGRID) [PMID 32877691]; LRRK2 (IntAct) [PMID 31046837]; MALSU1 (IntAct/BioGRID) [PMID 28892042, 33961781]; MCUB (BioGRID) [PMID 32877691]; MDH2 (BioGRID) [PMID 32877691]; METTL15 (BioGRID) [PMID 32877691]; METTL17 (BioGRID) [PMID 32877691]; MGST3 (IntAct) [PMID 29568061]; MIEF1 (IntAct) [PMID 28892042]; MRM1 (BioGRID) [PMID 29568061]; MRPL1 (IntAct/BioGRID) [PMID 26496610].
MRPL21 interacts with MRPL10 (IntAct/BioGRID) [PMID 25278503, 28514442, 28892042, 32737313, 33961781]; MRPL11 (IntAct/BioGRID) [PMID 25278503, 28892042, 32737313, 32877691]; MRPL12 (IntAct/BioGRID) [PMID 32737313, 33961781]; MRPL13 (IntAct/BioGRID) [PMID 24981860, 25278503, 28892042, 32737313, 33961781]; MRPL14 (IntAct) [PMID 25278503, 28892042, 32737313]; MRPL15 (IntAct) [PMID 25278503, 28892042, 32737313]; MRPL16 (IntAct) [PMID 25278503, 28892042, 32737313]; MRPL17 (IntAct/BioGRID) [PMID 24981860, 25278503, 28892042, 32737313]; MRPL18 (IntAct/BioGRID) [PMID 24981860, 25278503, 28892042, 33961781]; MRPL19 (IntAct/BioGRID) [PMID 22939629, 24981860, 25278503, 28892042, 32737313]; MRPL2 (IntAct/BioGRID) [PMID 25278503, 28892042, 32737313, 33961781]; MRPL20 (IntAct/BioGRID) [PMID 25278503, 28514442, 28892042, 32737313, 33961781]; MRPL22 (IntAct) [PMID 25278503, 28892042]; MRPL23 (IntAct/BioGRID) [PMID 25278503, 28892042, 32737313, 33961781]; MRPL24 (IntAct/BioGRID) [PMID 22939629, 25278503, 28892042, 32737313]; MRPL27 (IntAct/BioGRID) [PMID 24981860, 25278503, 28892042, 32737313, 33961781]; MRPL28 (IntAct/BioGRID) [PMID 24981860, 25278503, 28892042, 32737313]; MRPL3 (IntAct) [PMID 25278503, 28892042, 32737313]; MRPL30 (IntAct/BioGRID) [PMID 24981860, 25278503, 28892042, 32737313, 33961781]; MRPL32 (IntAct/BioGRID) [PMID 22939629, 25278503, 28892042, 32737313]; MRPL33 (IntAct) [PMID 25278503, 28892042, 32737313]; MRPL34 (IntAct) [PMID 25278503, 28892042, 32737313]; MRPL35 (IntAct) [PMID 25278503, 28892042, 32737313]; MRPL36 (IntAct) [PMID 25278503, 28892042, 32737313]; MRPL37 (IntAct/BioGRID) [PMID 25278503, 28892042, 32737313, 33961781].
MRPL21 interacts with MRPL38 (IntAct/BioGRID) [PMID 22939629, 24981860, 25278503, 28892042, 32737313]; MRPL39 (IntAct/BioGRID) [PMID 24981860, 25278503, 26186194, 28892042, 32737313, 33961781]; MRPL4 (IntAct/BioGRID) [PMID 24981860, 25278503, 26186194, 28514442, 28892042, 32737313 and 1 more]; MRPL40 (IntAct/BioGRID) [PMID 22939629, 25278503, 28892042, 32737313]; MRPL41 (IntAct/BioGRID) [PMID 25278503, 28892042, 32737313, 33961781]; MRPL42 (IntAct/BioGRID) [PMID 25278503, 28514442, 28892042, 32737313, 33961781]; MRPL43 (IntAct/BioGRID) [PMID 25278503, 28892042, 32737313, 33961781]; MRPL44 (IntAct/BioGRID) [PMID 24981860, 25278503, 28892042, 32737313, 33961781]; MRPL45 (IntAct/BioGRID) [PMID 24981860, 25278503, 28892042, 32737313]; MRPL46 (IntAct) [PMID 25278503, 28892042, 32737313]; MRPL47 (IntAct/BioGRID) [PMID 25278503, 26186194, 28514442, 28892042, 32737313, 33961781]; MRPL48 (IntAct) [PMID 25278503, 28892042, 32737313]; MRPL49 (IntAct/BioGRID) [PMID 24981860, 25278503, 28892042, 32737313]; MRPL50 (IntAct/BioGRID) [PMID 24981860, 25278503, 26496610, 28514442, 28892042, 32737313 and 1 more]; MRPL51 (IntAct/BioGRID) [PMID 22939629, 25278503, 28892042, 32737313, 33961781]; MRPL52 (IntAct/BioGRID) [PMID 25278503, 28892042, 33961781]; MRPL53 (IntAct/BioGRID) [PMID 25278503, 28892042, 32737313, 33961781]; MRPL54 (IntAct) [PMID 28892042, 32737313]; MRPL55 (IntAct) [PMID 28892042, 32737313]; MRPL57 (IntAct) [PMID 25278503, 28892042, 32737313]; MRPL58 (IntAct/BioGRID) [PMID 20186120, 25278503, 28892042, 32737313, 32877691]; MRPL9 (IntAct/BioGRID) [PMID 25278503, 26496610, 28892042, 32737313]; MRPS10 (IntAct) [PMID 32737313]; MRPS11 (IntAct) [PMID 32737313]; MRPS12 (IntAct/BioGRID) [PMID 32737313, 32877691].
MRPL21 interacts with MRPS14 (IntAct) [PMID 32737313]; MRPS15 (IntAct) [PMID 32737313]; MRPS16 (IntAct) [PMID 32737313]; MRPS17 (IntAct) [PMID 32737313]; MRPS18A (IntAct/BioGRID) [PMID 24981860, 25278503, 28892042, 32737313]; MRPS18B (IntAct) [PMID 32737313]; MRPS18C (IntAct) [PMID 32737313]; MRPS2 (IntAct) [PMID 32737313]; MRPS21 (IntAct) [PMID 32737313]; MRPS22 (IntAct) [PMID 32737313]; MRPS23 (IntAct) [PMID 32737313]; MRPS24 (IntAct) [PMID 32737313]; MRPS25 (IntAct) [PMID 32737313]; MRPS26 (IntAct/BioGRID) [PMID 32737313, 32877691]; MRPS27 (IntAct) [PMID 32737313]; MRPS28 (IntAct) [PMID 32737313]; MRPS30 (IntAct/BioGRID) [PMID 25278503, 26186194, 28514442, 28892042, 32737313, 33961781]; MRPS31 (IntAct) [PMID 32737313]; MRPS33 (IntAct) [PMID 32737313]; MRPS34 (IntAct) [PMID 32737313]; MRPS35 (IntAct) [PMID 32737313]; MRPS5 (IntAct) [PMID 32737313]; MRPS6 (IntAct) [PMID 32737313]; MRPS7 (IntAct) [PMID 32737313]; MRPS9 (IntAct/BioGRID) [PMID 22939629, 32737313].
MRPL21 interacts with MRRF (BioGRID) [PMID 32877691]; MTERF3 (BioGRID) [PMID 32877691]; MTFMT (BioGRID) [PMID 32877691]; MTG2 (BioGRID) [PMID 32877691]; MTIF2 (IntAct/BioGRID) [PMID 28514442, 32877691, 33961781]; MTIF3 (BioGRID) [PMID 32877691]; MTNAP1 (BioGRID) [PMID 32877691]; MTRES1 (BioGRID) [PMID 27499296, 32877691]; MTRF1 (BioGRID) [PMID 32877691]; MTRF1L (BioGRID) [PMID 32877691]; MTRFR (BioGRID) [PMID 32877691]; MYC (BioGRID) [PMID 35013218]; MYCN (BioGRID) [PMID 35013218]; NBEA (IntAct/BioGRID) [PMID 28514442, 33961781]; NDUFAB1 (IntAct) [PMID 28892042]; NDUFAF5 (IntAct/BioGRID) [PMID 28514442, 33961781]; NDUFAF7 (IntAct/BioGRID) [PMID 28514442, 33961781]; NEIL1 (BioGRID) [PMID 33961781]; NFX1 (BioGRID) [PMID 31059266]; NGRN (BioGRID) [PMID 32877691]; NHP2 (BioGRID) [PMID 24981860]; NPM1 (BioGRID) [PMID 35271311]; PARL (IntAct/BioGRID) [PMID 31617661]; PDK1 (IntAct/BioGRID) [PMID 29568061]; PLEKHA4 (BioGRID) [PMID 31091453].
MRPL21 interacts with PMPCA (BioGRID) [PMID 32877691]; PMPCB (BioGRID) [PMID 32877691]; PREPL (BioGRID) [PMID 33961781]; PTCD3 (IntAct) [PMID 32737313]; PTGR3 (BioGRID) [PMID 33961781]; PUS1 (BioGRID) [PMID 33961781]; RARA (BioGRID) [PMID 35271311]; RBMS2 (BioGRID) [PMID 33961781]; RECQL4 (BioGRID) [PMID 29229926]; RHOG (BioGRID) [PMID 31871319]; RPL13A (BioGRID) [PMID 33961781]; RPL19 (BioGRID) [PMID 33961781]; RPL37 (BioGRID) [PMID 33961781]; RPS6 (IntAct/BioGRID) [PMID 29568061]; RPS8 (BioGRID) [PMID 26186194, 33961781]; RPS9 (BioGRID) [PMID 33961781]; RPUSD4 (BioGRID) [PMID 32877691]; SLIRP (BioGRID) [PMID 32877691]; SNRNP70 (BioGRID) [PMID 29802200]; SRSF3 (BioGRID) [PMID 33961781]; SSBP1 (BioGRID) [PMID 32877691]; SURF1 (BioGRID) [PMID 32877691]; TACO1 (BioGRID) [PMID 32877691]; TBRG4 (BioGRID) [PMID 32877691]; TEFM (BioGRID) [PMID 32877691].
MRPL21 interacts with TFAM (BioGRID) [PMID 32877691]; TMEM70 (BioGRID) [PMID 32877691]; TOP3A (IntAct/BioGRID) [PMID 28514442, 33961781]; TOP3B (BioGRID) [PMID 35748872]; TRA2A (BioGRID) [PMID 24981860]; TRA2B (BioGRID) [PMID 24981860]; TRIM67 (BioGRID) [PMID 36215168]; TRMT61B (IntAct/BioGRID) [PMID 29568061]; TRUB2 (BioGRID) [PMID 32877691]; TSC2 (IntAct/BioGRID) [PMID 21653829]; TSFM (BioGRID) [PMID 32877691]; TUFM (BioGRID) [PMID 32877691]; VWA8 (BioGRID) [PMID 32877691]; YBX1 (IntAct/BioGRID) [PMID 24981860, 33961781]; YBX2 (BioGRID) [PMID 33961781]; ZC3H3 (BioGRID) [PMID 26186194]; ZC3HAV1 (BioGRID) [PMID 29395067]; ZNF346 (BioGRID) [PMID 33961781]; ZRANB1 (BioGRID) [PMID 35944360].
MRPL21 is in a complex with DAP3 (CORUM) [PMID 14681386]; GADD45GIP1 (IntAct) [PMID 14681455, 25838379, 26789594, 27023846]; KGD4 (CORUM) [PMID 14681386]; LACTB (CORUM) [PMID 14681386]; MRPL1 (IntAct/CORUM) [PMID 14681386, 14681455, 25838379, 26789594, 27023846]; MRPL10 (IntAct/CORUM) [PMID 14681386, 14681455, 25838379, 26789594, 27023846]; MRPL11 (IntAct/CORUM) [PMID 14681386, 14681455, 25838379, 26789594, 27023846]; MRPL12 (IntAct/CORUM) [PMID 14681386, 14681455, 25838379, 26789594, 27023846]; MRPL13 (IntAct/CORUM) [PMID 14681386, 14681455, 25838379, 26789594, 27023846]; MRPL14 (IntAct/CORUM) [PMID 14681386, 14681455, 25838379, 26789594, 27023846]; MRPL15 (IntAct/CORUM) [PMID 14681386, 14681455, 25838379, 26789594, 27023846]; MRPL16 (IntAct/CORUM) [PMID 14681386, 14681455, 25838379, 26789594, 27023846]; MRPL17 (IntAct/CORUM) [PMID 14681386, 14681455, 25838379, 26789594, 27023846]; MRPL18 (IntAct/CORUM) [PMID 14681386, 14681455, 25838379, 26789594, 27023846]; MRPL19 (IntAct/CORUM) [PMID 14681386, 14681455, 25838379, 26789594, 27023846]; MRPL2 (IntAct/CORUM) [PMID 14681386, 14681455, 25838379, 26789594, 27023846]; MRPL20 (IntAct/CORUM) [PMID 14681386, 14681455, 25838379, 26789594, 27023846]; MRPL22 (IntAct/CORUM) [PMID 14681386, 14681455, 25838379, 26789594, 27023846]; MRPL23 (IntAct/CORUM) [PMID 14681386, 14681455, 25838379, 26789594, 27023846]; MRPL24 (IntAct/CORUM) [PMID 14681386, 14681455, 25838379, 26789594, 27023846]; MRPL27 (IntAct/CORUM) [PMID 14681386, 14681455, 25838379, 26789594, 27023846]; MRPL28 (IntAct/CORUM) [PMID 14681386, 14681455, 25838379, 26789594, 27023846]; MRPL3 (IntAct/CORUM) [PMID 14681386, 14681455, 25838379, 26789594, 27023846]; MRPL30 (IntAct/CORUM) [PMID 14681386, 14681455, 25838379, 26789594, 27023846]; MRPL32 (IntAct/CORUM) [PMID 14681386, 14681455, 25838379, 26789594, 27023846].
MRPL21 is in a complex with MRPL33 (IntAct/CORUM) [PMID 14681386, 14681455, 25838379, 26789594, 27023846]; MRPL34 (IntAct/CORUM) [PMID 14681386, 14681455, 25838379, 26789594, 27023846]; MRPL35 (IntAct/CORUM) [PMID 14681386, 14681455, 25838379, 26789594, 27023846]; MRPL36 (IntAct/CORUM) [PMID 14681386, 14681455, 25838379, 26789594, 27023846]; MRPL37 (IntAct/CORUM) [PMID 14681386, 14681455, 25838379, 26789594, 27023846]; MRPL38 (IntAct/CORUM) [PMID 14681386, 14681455, 25838379, 26789594, 27023846]; MRPL39 (IntAct/CORUM) [PMID 14681386, 14681455, 25838379, 26789594, 27023846]; MRPL4 (IntAct/CORUM) [PMID 14681386, 14681455, 25838379, 26789594, 27023846]; MRPL40 (IntAct/CORUM) [PMID 14681386, 14681455, 25838379, 26789594, 27023846]; MRPL41 (IntAct/CORUM) [PMID 14681386, 14681455, 25838379, 26789594, 27023846]; MRPL42 (IntAct/CORUM) [PMID 14681386, 14681455, 25838379, 26789594, 27023846]; MRPL43 (IntAct/CORUM) [PMID 14681386, 14681455, 25838379, 26789594, 27023846]; MRPL44 (IntAct/CORUM) [PMID 14681386, 14681455, 25838379, 26789594, 27023846]; MRPL45 (IntAct/CORUM) [PMID 14681386, 14681455, 25838379, 26789594, 27023846]; MRPL46 (IntAct/CORUM) [PMID 14681386, 14681455, 25838379, 26789594, 27023846]; MRPL47 (IntAct/CORUM) [PMID 14681386, 14681455, 25838379, 26789594, 27023846]; MRPL48 (IntAct/CORUM) [PMID 14681386, 14681455, 25838379, 26789594, 27023846]; MRPL49 (IntAct/CORUM) [PMID 14681386, 14681455, 25838379, 26789594, 27023846]; MRPL50 (IntAct/CORUM) [PMID 14681386, 14681455, 25838379, 26789594, 27023846]; MRPL51 (IntAct/CORUM) [PMID 14681386, 14681455, 25838379, 26789594, 27023846]; MRPL52 (IntAct/CORUM) [PMID 14681386, 14681455, 25838379, 26789594, 27023846]; MRPL53 (IntAct/CORUM) [PMID 14681386, 14681455, 25838379, 26789594, 27023846]; MRPL54 (IntAct/CORUM) [PMID 14681386, 14681455, 25838379, 26789594, 27023846]; MRPL55 (IntAct/CORUM) [PMID 14681386, 14681455, 25838379, 26789594, 27023846]; MRPL57 (IntAct) [PMID 14681455, 25838379, 26789594, 27023846].
MRPL21 is in a complex with MRPL58 (IntAct) [PMID 14681455, 25838379, 26789594, 27023846]; MRPL9 (IntAct/CORUM) [PMID 14681386, 14681455, 25838379, 26789594, 27023846]; MRPS10 (CORUM) [PMID 14681386]; MRPS11 (CORUM) [PMID 14681386]; MRPS12 (CORUM) [PMID 14681386]; MRPS14 (CORUM) [PMID 14681386]; MRPS15 (CORUM) [PMID 14681386]; MRPS16 (CORUM) [PMID 14681386]; MRPS17 (CORUM) [PMID 14681386]; MRPS18A (IntAct/CORUM) [PMID 14681386, 14681455, 25838379, 26789594, 27023846]; MRPS18B (CORUM) [PMID 14681386]; MRPS18C (CORUM) [PMID 14681386]; MRPS2 (CORUM) [PMID 14681386]; MRPS21 (CORUM) [PMID 14681386]; MRPS22 (CORUM) [PMID 14681386]; MRPS23 (CORUM) [PMID 14681386]; MRPS24 (CORUM) [PMID 14681386]; MRPS25 (CORUM) [PMID 14681386]; MRPS26 (CORUM) [PMID 14681386]; MRPS27 (CORUM) [PMID 14681386]; MRPS28 (CORUM) [PMID 14681386]; MRPS30 (IntAct/CORUM) [PMID 14681386, 14681455, 25838379, 26789594, 27023846]; MRPS31 (CORUM) [PMID 14681386]; MRPS33 (CORUM) [PMID 14681386]; MRPS34 (CORUM) [PMID 14681386].
MRPL21 is in a complex with MRPS35 (CORUM) [PMID 14681386]; MRPS5 (CORUM) [PMID 14681386]; MRPS6 (CORUM) [PMID 14681386]; MRPS7 (CORUM) [PMID 14681386]; MRPS9 (CORUM) [PMID 14681386].